aortic arch 1
Danio rerio, FishEnrichr library Phenotype GeneRIF

Set type: genes linked to the term through PubMed papers that mention both

Genes (10):
- zap70 (zeta chain of T cell receptor associated protein kinase 70)
- tbx1 (T-box transcription factor 1)
- mt-co1 (cytochrome c oxidase I, mitochondrial)
- lpar1 (lysophosphatidic acid receptor 1)
- syk (spleen tyrosine kinase)
- mt-co2 (cytochrome c oxidase II, mitochondrial)
- ptges (prostaglandin E synthase)
- ptges3a (prostaglandin E synthase 3a (cytosolic))
- ntn1b (netrin 1b)
- ntn1a (netrin 1a)
